Organism: Caenorhabditis elegans
Source: WormEnrichr library GO Biological Process AutoRIF
Set type: genes linked to the term through PubMed papers that mention both

Genes (20):
daf-15 daf-9 fem-1 hlh-6 kel-1 lrp-1 nas-12 nhr-48 peb-1 pha-4 phat-5 scl-3 sel-1 sex-1 sli-1 srlf-30 unc-86 wrt-3 Y76B12C.3 Y8A9A.2

Gene set: gland morphogenesis (GO:0022612)
